NMT2
Homo sapiens, Enrichr library BioPlex 2017

Set type: proteins that physically interact with the named protein or belong to its complex
Resource: http://bioplex.hms.harvard.edu/

Genes (18):
- PHETA2 (PH domain containing endocytic trafficking adaptor 2)
- FBXO17 (F-box protein 17)
- MEAK7 (MTOR associated protein MEAK7)
- AIFM3 (AIF family member 3)
- ANGPTL4 (angiopoietin like 4)
- DEFB1 (defensin beta 1)
- NCS1 (neuronal calcium sensor 1)
- PRPS2 (phosphoribosyl pyrophosphate synthetase 2)
- LRATD2 (LRAT domain containing 2)
- DENND10 (DENN domain containing 10)
- ASB6 (ankyrin repeat and SOCS box containing 6)
- MARCKSL1 (MARCKS like 1)
- PRPS1 (phosphoribosyl pyrophosphate synthetase 1)
- MGST3 (microsomal glutathione S-transferase 3)
- GPRC5C (G protein-coupled receptor class C group 5 member C)
- CIMAP1D (CIMAP1 family member D)
- TGFB1 (transforming growth factor beta 1)
- ZNRF1 (zinc and ring finger 1)
